Set: epiphysis
Species: Homo sapiens
Database: Harmonizome dataset TISSUES Text-mining Tissue Protein Expression Evidence Scores
Description: A part or process of a bone that ossifies separately and later becomes ankylosed to the main part of the bone; especially: an end of a long bone. (BRENDA Tissue and Enzyme Source Ontology, BTO_0000413)
Set type: tissue
Association: protein-tissue associations from automated text-mining of biomedical literature
Measurement: association by text-mining

Genes (137):
- IHH (Indian hedgehog signaling molecule)
- ALPL (alkaline phosphatase, biomineralization associated)
- ALPG (alkaline phosphatase, germ cell)
- ALPP (alkaline phosphatase, placental)
- ACAN (aggrecan)
- SHOX (SHOX homeobox)
- PTH (parathyroid hormone)
- BGLAP (bone gamma-carboxyglutamate protein)
- ZDHHC13 (zDHHC palmitoyltransferase 13)
- UNC119 (unc-119 lipid binding chaperone)
- NOTCH1 (notch receptor 1)
- OTX1 (orthodenticle homeobox 1)
- CRMP1 (collapsin response mediator protein 1)
- HHLA1 (HHLA1 neighbor of OC90)
- ACP3 (acid phosphatase 3)
- IGF1 (insulin like growth factor 1)
- PTHLH (parathyroid hormone like hormone)
- EVX1 (even-skipped homeobox 1)
- EXT2 (exostosin glycosyltransferase 2)
- EVC2 (EvC ciliary complex subunit 2)
- CALCA (calcitonin related polypeptide alpha)
- RUNX2 (RUNX family transcription factor 2)
- PCOLCE (procollagen C-endopeptidase enhancer)
- MATN4 (matrilin 4)
- MAF1 (MAF1 negative regulator of RNA polymerase III)
- SDC3 (syndecan 3)
- COL2A1 (collagen type II alpha 1 chain)
- VGLL2 (vestigial like family member 2)
- DLX3 (distal-less homeobox 3)
- MMP13 (matrix metallopeptidase 13)
- SETD2 (SET domain containing 2, histone lysine methyltransferase)
- DPH1 (diphthamide biosynthesis 1)
- EPYC (epiphycan)
- DPYSL4 (dihydropyrimidinase like 4)
- NFE2L3 (NFE2 like bZIP transcription factor 3)
- BSX (brain specific homeobox)
- COL10A1 (collagen type X alpha 1 chain)
- F5 (coagulation factor V)
- PIN1 (peptidylprolyl cis/trans isomerase, NIMA-interacting 1)
- P3H1 (prolyl 3-hydroxylase 1)
- SPP1 (secreted phosphoprotein 1)
- CTSK (cathepsin K)
- PCLO (piccolo presynaptic cytomatrix protein)
- BMP1 (bone morphogenetic protein 1)
- CEBPZ (CCAAT enhancer binding protein zeta)
- OTX2 (orthodenticle homeobox 2)
- PRELP (proline and arginine rich end leucine rich repeat protein)
- SLC7A11 (solute carrier family 7 member 11)
- FAF1 (Fas associated factor 1)
- MATN2 (matrilin 2)
- ADAMTS3 (ADAM metallopeptidase with thrombospondin type 1 motif 3)
- BRAF (B-Raf proto-oncogene, serine/threonine kinase)
- TNC (tenascin C)
- STAG2 (STAG2 cohesin complex component)
- UNC5A (unc-5 netrin receptor A)
- EXT1 (exostosin glycosyltransferase 1)
- CCDC34 (coiled-coil domain containing 34)
- VEGFA (vascular endothelial growth factor A)
- ADAMTS5 (ADAM metallopeptidase with thrombospondin type 1 motif 5)
- FRZB (frizzled related protein)
- PDXK (pyridoxal kinase)
- EVC (EvC ciliary complex subunit 1)
- NR2E1 (nuclear receptor subfamily 2 group E member 1)
- ADAMTS4 (ADAM metallopeptidase with thrombospondin type 1 motif 4)
- PROS1 (protein S)
- FGFR3 (fibroblast growth factor receptor 3)
- VCAN (versican)
- GJC2 (gap junction protein gamma 2)
- AANAT (aralkylamine N-acetyltransferase)
- IBSP (integrin binding sialoprotein)
- IFT88 (intraflagellar transport 88)
- CNOT1 (CCR4-NOT transcription complex subunit 1)
- MMP9 (matrix metallopeptidase 9)
- UNC5C (unc-5 netrin receptor C)
- GAP43 (growth associated protein 43)
- WRNIP1 (WRN helicase interacting protein 1)
- DPYSL3 (dihydropyrimidinase like 3)
- SRD5A1 (steroid 5 alpha-reductase 1)
- NR2E3 (nuclear receptor subfamily 2 group E member 3)
- NT5E (5'-nucleotidase ecto)
- HHIP (hedgehog interacting protein)
- BMP2 (bone morphogenetic protein 2)
- UNC5B (unc-5 netrin receptor B)
- MMP14 (matrix metallopeptidase 14)
- BHLHE40 (basic helix-loop-helix family member e40)
- GNRH1 (gonadotropin releasing hormone 1)
- GJB3 (gap junction protein beta 3)
- ADGRV1 (adhesion G protein-coupled receptor V1)
- CNMD (chondromodulin)
- THRB (thyroid hormone receptor beta)
- GAMT (guanidinoacetate N-methyltransferase)
- DPYSL5 (dihydropyrimidinase like 5)
- HDLBP (high density lipoprotein binding protein)
- GH1 (growth hormone 1)
- PTN (pleiotrophin)
- MITF (melanocyte inducing transcription factor)
- ELOVL6 (ELOVL fatty acid elongase 6)
- MATN1 (matrilin 1)
- PNMA1 (PNMA family member 1)
- GREM1 (gremlin 1, DAN family BMP antagonist)
- SLC26A2 (solute carrier family 26 member 2)
- CA10 (carbonic anhydrase 10 (inactive))
- OGN (osteoglycin)
- PGRMC1 (progesterone receptor membrane component 1)
- PCNT (pericentrin)
- MATN3 (matrilin 3)
- USP9X (ubiquitin specific peptidase 9 X-linked)
- IRF6 (interferon regulatory factor 6)
- TNFRSF11B (TNF receptor superfamily member 11b)
- MGAM (maltase-glucoamylase)
- KNTC1 (kinetochore associated 1)
- RXFP1 (relaxin family peptide receptor 1)
- DNAH8 (dynein axonemal heavy chain 8)
- MEPE (matrix extracellular phosphoglycoprotein)
- RET (ret proto-oncogene)
- MNX1 (motor neuron and pancreas homeobox 1)
- SP7 (Sp7 transcription factor)
- TFE3 (transcription factor binding to IGHM enhancer 3)
- PER1 (period circadian regulator 1)
- JAG1 (jagged canonical Notch ligand 1)
- RECK (reversion inducing cysteine rich protein with kazal motifs)
- SETD1A (SET domain containing 1A, histone lysine methyltransferase)
- MAFB (MAF bZIP transcription factor B)
- PRIMA1 (proline rich membrane anchor 1)
- ADCY9 (adenylate cyclase 9)
- TAC1 (tachykinin precursor 1)
- PPA1 (inorganic pyrophosphatase 1)
- ACTA2 (actin alpha 2, smooth muscle)
- IGFBP3 (insulin like growth factor binding protein 3)
- MMP8 (matrix metallopeptidase 8)
- SPARC (secreted protein acidic and cysteine rich)
- TPO (thyroid peroxidase)
- COMP (cartilage oligomeric matrix protein)
- NCOA2 (nuclear receptor coactivator 2)
- CRP (C-reactive protein)
- EMX2 (empty spiracles homeobox 2)
- F8 (coagulation factor VIII)
